# YY1 (YY1 transcription factor)

Organism: Homo sapiens
Source: ChEA3 tissue library, fibroblast
Content: genes co-expressed with the factor in samples of this tissue

Co-expressed genes (300):
USP7, PANK3, KPNB1, METTL16, HNRNPL, NUCKS1, STAG2, RAB12, NSD1, AFDN, DDX17, TRIM33, CDC25A, ACVR2B, ERBB3, ANO5, MAP3K9, DIDO1, TCF20, PAIP2B, ONECUT2, SPINT2, CASZ1, XPO1, EPB41,
UBA2, RND2, ATP8A1, MTA2, PSIP1, LARS1, ANAPC1, DNASE1, DNMT3A, KDM3B, MED12L, FGF12, KIF3B, FZD3, TAF4B, DGKD, EMX2, KCNJ3, NUP205, GDPGP1, ZNF320, SERBP1, PCDH17, HNRNPA1P54, BAP1,
FAF1, PARP1, EEF2, MBTD1, MARK2, GOLGA2P7, FAM124A, ZNF483, STRN, CDS1, CADM2, LRATD2, ARID3A, HOMER2, CHD8, FANCD2, SRSF4, RPSAP48, CRKL, FOXK2, RP5-862P8.2, GPR27, EGLN3, DPP6, LTB4R,
RPS8, HOOK1, PELP1, FAM169A, RPL4, KLHL23, FBXL17, LMO3, FBXL19, JADE1, FMR1, MARK1, VARS2, ADNP, ARHGEF26, SLC35F1, BRWD1, YBX1, CDT1, NUFIP2, ADGRL1, DHFR, BLM, B3GNT7, SLITRK4,
PPP4R2, EIF4B, TICRR, UBXN7, PLEKHA3, AMER1, CHD4, DENND11, POU2F3, TCOF1, TRIML2, PPP1R9A, AVL9, ICE1, SLITRK5, RPS6KA1, CADPS, RCC2, MTHFD2P1, LYPD4, ZNF652, GTPBP1, FCGR2A, UBE2O, CACNA1A,
POU2F1, DDX6, HAUS5, MCM4, RBM15, SLC25A48, GIGYF1, CELSR3, RBM11, RRP1B, TIMM50, USF1, CMTM4, HIC2, NUP153, ZNF397, SF3B3, STRBP, CNKSR2, GPR35, GDF11, RPRD2, SMARCD1, CELF4, PABPN1,
RP11-38O23.4, ADD2, USP9X, SFI1, C16orf54, SMARCA5, HNRNPU, ZBTB20, PALS2, RPS3AP46, EFR3B, LRBA, ZNF578, RSRC1, ANP32A, UBR5, PATJ, SYNE2, RMND5A, PPIL6, LRRC4C, CCNL1, MTMR12, ZSWIM1, RP11-334E6.2,
SCUBE1, MGA, CACNA1E, PLD5, PRKDC, GRK3, ADCY9, AMER3, MARVELD3, MMACHC, SULT1A1, ZNF66, PPARA, PPP4R3A, ILF3, HSPA1B, TNRC6B, SP4, JPH1, ANK3, SDC3, RP4-569D19.5, JPT2, ZNF48, PPM1E,
ZNRF2, LRRC37A, RBM27, NOP56, C6orf132, ELAVL3, CERS6, NUP133, MACC1, XPO5, RAB11FIP1, RPRD1A, IPO7, MDGA2, AGTPBP1, MIB1, CBX2, CICP27, SLAIN1, RIMS4, RIF1, USP28, KIF1B, FEM1B, CEP152,
YTHDC1, MAP7, TOMM20, ZNF768, SALL4, HOMER1, SHOX, BRSK2, CKMT1B, TRIM72, SUZ12P1, ARFGEF3, KAT8, HTATSF1P1, KIF21A, MON1B, PIAS2, HMGN1P14, ZNF268, RP11-382A20.3, PPP1R37, POLE, ADNP2, CPSF2, RIMS3,
RPS6KA6, LRAT, RHD, DYRK1A, MAZ, ITPRIPL1, NASP, SLITRK1, TAF4, AXIN1, PPP1CC, BCOR, GRM3, U2SURP, FBXO21, RP5-1187M17.10, RP5-994D16.11, MPP2, MATR3, ZDBF2, TRIM28, MPZL3, EHMT2, NAP1L2, TOP3A,
CFAP157, STRIP2, LSM14B, WAC, TMED8, CNOT1, ZNF687, ADAM22, PPM1B, SOX12, CD3G, RSKR, ARFGEF1, ZNF711, DAW1, ZFYVE9, EYA1, CDK12, CELF5, GALNT13, CDCA7L, DCUN1D3, BTAF1, CDKL1, PCDHGB6
